ARPP21-AS1
Homo sapiens, Enrichr library lncHUB lncRNA Co-Expression

Set type: genes whose expression correlates most with the named gene across public RNA-seq samples
Resource: https://amp.pharm.mssm.edu/lnchub/

Genes (100):
ADA APBB1IP ARHGAP15 ARHGEF6 ARL5C ARPP21 BCL11B CARMIL2 CBFA2T3 CCDC62 CCR9 CD1A CD1B CD1C CD1E CD247 CD38 CD3D CD3E CD3G CD69 CD8A CD8B CD8B2 CD96
CDK6 CELF2 CEP128 CERKL CHST12 CNTRL COL24A1 DCK DNTT DOCK2 ELOVL4 FAM78A GAB3 GPR174 GRAP2 HEMGN HSF5 IKZF1 IRGM ITGA4 ITK KLRF2 KMT2A LAT LCK
LEF1 LRRC28 LRRC37B MDM4 MPHOSPH9 MYCBP2 N4BP2 NFATC3 NLRC3 OR10K1 OR10R2 OR10T2 OR13C3 OR13C4 OR13D1 OR2L5 PAN3 PDE7A PIKFYVE PITPNM2 PRKCB PVRIG RAB37 RAG1 RAG2
RCSD1 RNASEH2B SASH3 SATB1 SCAI SEC31B SEPTIN6 SH2D1A SSBP2 STMN1 TAS2R43 TCF7 TESPA1 TFDP2 THEMIS TMEM131L TMIGD2 TOX TRAF3IP3 TRAT1 TTC24 UBASH3A UBASH3B ZAP70 ZNF280D
